Camurati-Engelmann disease
Homo sapiens, Enrichr library Rare Diseases AutoRIF Gene Lists

Set type: genes associated with a disease
Resource: https://amp.pharm.mssm.edu/geneshot/

Genes (66):
- MAL (mal, T cell differentiation protein (MAL blood group))
- DMP1 (dentin matrix acidic phosphoprotein 1)
- TNFSF11 (TNF superfamily member 11)
- IL12RB1 (interleukin 12 receptor subunit beta 1)
- GLA (galactosidase alpha)
- IRAK2 (interleukin 1 receptor associated kinase 2)
- DSPP (dentin sialophosphoprotein)
- BMP2 (bone morphogenetic protein 2)
- SRC (SRC proto-oncogene, non-receptor tyrosine kinase)
- SQSTM1 (sequestosome 1)
- TGFB3 (transforming growth factor beta 3)
- SMAD2 (SMAD family member 2)
- MSX2 (msh homeobox 2)
- ANKH (ANKH inorganic pyrophosphate transport regulator)
- TGFBR1 (transforming growth factor beta receptor 1)
- NOX4 (NADPH oxidase 4)
- TFG (trafficking from ER to golgi regulator)
- SMAD3 (SMAD family member 3)
- RYR1 (ryanodine receptor 1)
- BCR (BCR activator of RhoGEF and GTPase)
- RUNX2 (RUNX family transcription factor 2)
- RYR3 (ryanodine receptor 3)
- LRP5 (LDL receptor related protein 5)
- IHH (Indian hedgehog signaling molecule)
- IRAK4 (interleukin 1 receptor associated kinase 4)
- RYR2 (ryanodine receptor 2)
- ALPL (alkaline phosphatase, biomineralization associated)
- NF1 (neurofibromin 1)
- CDKN1A (cyclin dependent kinase inhibitor 1A)
- ANO1 (anoctamin 1)
- ADO (2-aminoethanethiol dioxygenase)
- FOS (Fos proto-oncogene, AP-1 transcription factor subunit)
- SLC26A2 (solute carrier family 26 member 2)
- SOST (sclerostin)
- ADAM28 (ADAM metallopeptidase domain 28)
- FGFR3 (fibroblast growth factor receptor 3)
- VDR (vitamin D receptor)
- CD4 (CD4 molecule)
- ECD (ecdysoneless cell cycle regulator)
- RAG2 (recombination activating 2)
- FLNA (filamin A)
- SPP1 (secreted phosphoprotein 1)
- SOD1 (superoxide dismutase 1)
- ACVR1 (activin A receptor type 1)
- SRI (sorcin)
- MARCO (macrophage receptor with collagenous structure)
- BOLL (boule RNA binding protein)
- TNFRSF11B (TNF receptor superfamily member 11b)
- TNFRSF11A (TNF receptor superfamily member 11a)
- PTGS2 (prostaglandin-endoperoxide synthase 2)
- SMAD4 (SMAD family member 4)
- BMP1 (bone morphogenetic protein 1)
- SMAD7 (SMAD family member 7)
- LOXL2 (lysyl oxidase like 2)
- POLE (DNA polymerase epsilon, catalytic subunit)
- IL12B (interleukin 12B)
- MYD88 (MYD88 innate immune signal transduction adaptor)
- IL17C (interleukin 17C)
- MSX1 (msh homeobox 1)
- TGFB1 (transforming growth factor beta 1)
- STAT3 (signal transducer and activator of transcription 3)
- MEPE (matrix extracellular phosphoglycoprotein)
- TGFBR2 (transforming growth factor beta receptor 2)
- CRP (C-reactive protein)
- IBSP (integrin binding sialoprotein)
- LAT (linker for activation of T cells)
